mmu-miR-202-5p
Mus musculus, Enrichr library TargetScan microRNA 2017

Set type: predicted targets of a microRNA
Resource: http://www.targetscan.org/

Genes (1880):
Bcl2l11, Btbd16, Angpt2, Rasal1, Glod4, Cask, Tmem67, Usp8, Gli3, SPATA31A3, Dynlt3, Rbm8a, Smpdl3a, Dhtkd1, Fstl1, Bag3, Ankib1, Tmbim6, Eeig2, Nudt13, Lamc1, Gpr158, Bach1, Hmgxb3, Nipa1,
Klf13, Cyp1b1, Frem1, Hnrnpa1, Nfyb, Fat3, Trim23, Cbl, Dcaf8, Crebrf, Prrg3, Vps25, C11ORF45, Notch2, Klhdc8b, Calml4, Hipk2, Cd276, Cep63, Akt3, Slc26a11, Csnk1g3, Mtcl3, Vsig10l, Fkbp1b,
Tdrkh, Lmo4, Nefl, Ndfip1, Rnf169, Macrod2, Azin1, Slc37a3, Tbx15, Ap3m2, Mynn, Agbl2, Clip1, Adcy6, Cyth4, Ptger3, Heg1, Gng2, Kmt2a, Kcnma1, Adipor2, Lin28b, Entpd8, Prss23, Creb1,
Gpr107, Atf7, Slc39a14, Rprd1b, Etv5, Srpk2, Tmprss11b, Ckap2l, Tmem170b, Oc90, Ctdp1, Laptm5, Tc2n, Atxn7l1, Fut9, Plcxd3, Dlgap4, Sapcd2, Efnb1, Gpc6, Sh2d1a, Smc1a, Rdh11, Slc15a4, Pheta1,
Met, Cntrl, Plekha8, Nt5c2, Slc41a1, Igfbp5, Scn2b, Srrm4, Tmem229b, Vsir, Zfp518b, Pabir3, Rimkla, Sspn, Trpm5, Zfp365, Xpr1, Dmtf1, L2hgdh, Plekha2, Ppp1r12b, Tnks, Tatdn2, Arhgap35, Dcaf10,
Larp4, Baalc, Cep70, Edn3, Ehd1, Slc12a1, Grm6, Acss3, C21ORF91, Ptpn21, Ube2k, Nek7, Cnot6l, Vopp1, Ppm1a, Eif5a2, Bag4, Kcnk1, Rbm27, Tent4b, Mybph, Gjc2, Usp45, Tstd2, Cnot2,
Arhgef5, Il20, Ttc9, Setbp1, Secisbp2, Cped1, Sdk2, Sumo1, Acox3, Zfp711, Clec18a, C14ORF37, Fktn, Uprt, Ccnjl, Gopc, Erbb4, Mmp16, C1ORF27, Cers6, Sec14l2, Pls3, Armc8, Msl2, Ccnt2,
Usp48, Sgcd, Trmt2b, Sfpq, FCGR3B, Kctd20, Mgat2, Mdfic, Fbxl20, Appbp2, Atp2b2, C1ORF131, Gpr82, Tbc1d14, Cdc14a, Fanca, Rnf121, Wdr37, Mbp, Cnn3, Syt1, Foxp4, Usp35, Nr2e3, Gch1,
Ccl22, Ccdc126, Vps4b, St6galnac2, Vti1b, Cobll1, Ranbp17, Kctd10, Ptk6, Enpep, Foxred2, ZNF781, Kcne3, Pcmt1, Pura, Saraf, Agfg2, Mob1b, Kdm3a, Tmem135, Lrrc8c, C4ORF26, Atp10d, Lin28a, C17ORF75,
Zscan25, Foxp2, Cebpg, Sh3glb1, Sall2, Piwil1, Itch, Tmtc4, Dmxl1, Pde4dip, Ank, Dbndd1, Zc3h14, Pde11a, Esyt3, Ptpn1, Rsbn1, Dnmt3b, Bend2, Pdgfd, Sgo1, Mtf1, Fzd3, Rassf6, Spag9,
Ankrd13a, Ppm1b, Zdhhc3, FAM72B, Plekhg3, Steap2, Kcnt2, Slc17a8, Cpsf6, Pik3c2b, Rab11fip3, Tank, Tmem26, Relt, Rhbdd1, Prpf4b, Fbxo45, Stk35, Nmrk2, Slc9a6, Brf1, Hipk1, Zdhhc15, Cand1, Poli,
Entpd4, Neo1, Mbtps2, Sp2, Acss2, C9orf72, Bcl11a, Cldn1, Fam234b, Grhl2, Traf3, Vamp7, Mitf, Rnf214, Rapgef2, Sec22c, Cisd2, Per1, Atoh8, Snrpe, Mthfr, Hoxa11, Cacna1e, Atg7, Fam76b,
Gsap, Nyap2, Spcs3, Nav3, Trim44, Klhl24, Rangrf, Galm, KIAA1147, Nfs1, Pdgfra, Mgat1, Clcc1, Zfp319, Ticam2, Ccdc88a, Elf1, Psmf1, Nsg2, Zik1, Camkk2, Pou4f1, Sav1, Psma1, Nras,
Tulp4, Mms19, POC1B-GALNT4, Rapgef3, Tmed7, Dnah14, Tet3, Lgi2, Prex1, ZNF420, Psd, Qki, Cd55, Lonrf1, Lpgat1, C16ORF52, Srsf1, Zfp652, Col6a1, Tor1b, Tmem123, Hepacam, Col4a4, Tox, Tmem33,
Shank1, Rapgef4, Zic5, Dcx, Rab43, Lrrtm4, Emb, Dnajb3, Mtus1, Prmt8, Phlpp2, Rnmt, Hip1, Scrt2, Aff1, Zfhx4, Gcm1, Tbr1, Gnpda2, Plekha1, Gpr55, Gpbp1l1, Gatad1, Zranb3, Ptgr2,
Gsk3b, Fads2, Tyw5, Ccdc14, Tfe3, Fam169a, Kitl, Khdrbs2, Zic1, Zxdb, Mios, Serpind1, Nid1, Pclo, Gpr85, Thap2, Pgm2l1, Enpp4, Mcm9, Elmod1, Commd9, Ca2, Tjp2, Elmod2, Slc25a2,
Mtmr12, Sec61a1, Ptgdr, Exd2, Lhfpl1, Ado, Ppp1cb, Esco2, Mcf2l, Snap91, Ints10, Trim14, Nfat5, Tmem100, Noc3l, Prune2, Phpt1, Iqgap1, Rbm12, Cdc50b, Fbxl13, Snx16, Nfe2l1, Marchf1, F8,
Cul5, Mmp8, Actr2, Ankrd13c, Zfp609, Yipf4, Gfi1, Ranbp6, Larp4b, Sh3pxd2a, Sec22a, Dgcr6, Cdk12, Krt82, Syt11, Socs2, Zdhhc18, Mgat4a, Arcn1, Zfand3, B3gat1, Popdc1, Zcchc2, Thsd4, SPATA31A6,
Fsd1l, Mknk2, Phyhipl, Itpripl2, Astn1, Alkbh4, Ankrd29, Icos, Mmgt1, Ssr3, Mcc, Slc25a30, Dynlt5, Itgav, Ppp1r3c, Nup58, Kera, Zc3h10, Zfp770, Dusp18, Grem1, Chfr, Afdn, Spred1, C1ORF198,
Vps36, Dsel, Eid2b, Adprhl1, Nat8l, Tbxas1, Negr1, Luc7l, SPATA8, Hnf1a, Atpaf1, Uba6, Ebf1, Spata13, Dusp6, Itm2b, Gpr155, Akap8, Casp3, Dctn5, Vps13c, Spef2, Scly, Thumpd3, Fam163a,
Sla, Hormad2, Spop, Sh2b3, Zxda, Map3k13, Pde4d, Pik3cd, Polr3d, Hdac7, Idh3g, Clxn, Elk1, Arap3, Pnpla2, Ahcyl1, Aqp4, Csrnp2, Cdhr1, Asxl3, Lamp2, Slc6a15, Nudt21, Chst10, Mta2,
Adarb1, Tigit, Prtg, Cux1, Rabgap1, Kcnj15, Rnaseh2c, Mre11a, Nbeal1, Pan3, Lrp8, Spin4, Acvr2a, Hltf, Zc3h6, Rc3h1, Crb3, Itgax, Mrpl42, Trim33, Csrnp3, Erlin1, Abcg4, Emp1, Dzip1,
Sfmbt2, Fmnl3, Pcif1, Msx2, Lratd1, Sim2, Ago1, Kcnd2, Adamts5, Esyt2, Prss35, Inka2, Pcmtd2, Caskin2, Fgfr3, Epb41, Cox11, Chek2, Abi1, Stxbp5l, Samd8, Mcl1, Wasf3, Arhgef9, Adamts19,
Ppm1l, Zfp661, Adra1d, Camta2, Vps9d1, Invs, Nab1, Svep1, Dync1i2, Nr3c1, Pfn2, Mpeg1, Ccdc170, Tinf2, Slc23a1, Rnf11, Poldip2, Brwd1, Ago4, Slc5a12, Trim39, Scg3, Btg1, Slc30a2, Scyl3, Dennd5b,
Usp37, Nrk, Pax6, NOTCH2NL, Erc1, Mgat3, Abl2, Dgkb, Relch, Phactr1, Adcy3, Snrpa1, Mro, Dntt, Igdcc4, Malt1, Rag1, Tmem154, Calhm2, Pax8, Nmrk1, Pdcd2, Scin, Pdxk, Plek,
Mpped2, St8sia3, Sgsm2, Ttc33, Hoxb2, Slitrk4, C12ORF29, Zfp112, Vezt, Cnnm4, Dcc, Sema3g, Ccdc93, Slc17a5, Mapk8ip3, Ormdl3, Shisa9, Mtmr4, Ostm1, Bicd2, Hcn4, Zbbx, Hlf, Cpeb3, Cd53,
C7ORF73, Crkl, Lpxn, Tbl1x, Grk6, Kcnab2, Mbnl3, Aak1, Naa20, Szt2, Uhmk1, Dnajb5, Mdm4, Bmpr2, Mmaa, Pcdh7, Trpm7, Ypel2, Tcea1, Myo18b, Sec14l3, Zfp287, Havcr2, Plch1, Ttbk1,
Kif1b, Nabp1, Ano3, DIRC1, Ube2ql1, Pdpn, Armc7, Serpina7, Gabrg2, Atxn2, Luzp1, Dda1, DCAF16, Cbx5, Ankfy1, Adig, Trim2, App, Trmt9b, Kdm7a, Cpne3, Taf1, ZNF3, Zfp24, Mfsd11,
C2cd5, Tmem181a, Ythdf2, Rprd2, Adamtsl4, Marchf6, Vangl2, Tsn, Ptafr, Dcaf1, C19ORF66, Canx, Tubb6, Acvr2b, Lrrfip1, Fnip2, Gpd2, Gtpbp2, Auh, TMED7-TICAM2, Gbp5, Plpbp, Tcf4, Cecr2, Nrip3,
Esr1, Tmem18, Cenps, Prkag2, Snx25, Pkia, Mysm1, Triqk, Tceal8, Faim2, Slc40a1, Dtx3l, Pde1b, Tmem167b, Ubn1, AKR1C2, Echdc1, Prkca, Zfp93, Zfx, Sbno1, Blcap, Hsf2, Hnrnpul2, Chml,
Btbd3, Shc3, Pitpnm3, Rmdn3, Pak5, Pip4k2b, Mxd1, Tor1aip2, Zfp74, Rubcn, Plcxd2, Arpc3, Ptprg, Apobec4, Rfxap, Il6st, Xylt1, Rcbtb1, Tmub2, Ugt2a1, Yaf2, OR3A2, Cdk6, Trim58, SIAH1,
Cyp4v3, ARGFX, Tent2, Ppm1d, PQLC2L, Faxc, Slc1a1, Gask1b, Zcchc14, Lrrc58, Unc13a, Hmgcs2, Gabrb2, Zc3h12a, Dennd10, Tex22, Ccdc7a, Slc13a3, Plxna2, Commd8, Samd12, Fam161b, Dock1, Cyb5d1, Nr2c1,
Ddx54, Arhgap31, Pkp1, Nphp3, Pkd2l1, Cacna1b, Slitrk5, Ddhd1, Rad23b, Arhgef10, Csad, Lhfpl6, CCNI2, Agpat5, CYP2A7, Zfp263, Ubxn7, Adcy7, Sorcs1, Lrat, Six1, Gatad2b, Cacna2d3, Gapvd1, Stk26,
Acad11, Senp1, Fbxo32, Unc119b, Col4a5, Acvr1b, Smad2, Enah, Irgq, Epn2, Prkcb, Pde5a, Cnnm3, Ccdc85c, Tirap, Klf6, Hs6st1, Sec14l5, Snx30, Tmx4, Nipsnap1, Nsun3, Hnrnph2, Chd2, Syk,
Ssbp2, ZFY, Plpp5, St6galnac3, Cdc42se1, Tram2, Bloc1s6, Rcn1, Usp10, Pmaip1, Dll1, Immp2l, Cngb3, Slc6a17, Rprml, C7ORF25, Hook3, Ogdh, Atp2c2, Padi2, Rab8b, Gan, Zc3h4, Zbtb1, Wars2,
Rock1, Etv1, Cep44, Mycl, Mast4, Ghr, Ptchd1, Cdc50a, Foxr2, Ptpn3, Raph1, Clmn, Adgrl3, Slc26a9, Impact, Ehf, St3gal1, Mgat5b, Cast, Kif26b, Serp2, Stmn3, Stox2, Arrdc4, Pgr,
Prrx1, Hmgb2, Arhgef15, Cat, Eri1, Aen, Rtl4, Ulk2, Plcb1, Dcun1d1, Dlgap1, Cd28, Mex3b, Tnrc6b, Septin3, Fam53c, Brd2, Soat2, Cadm2, Hmgxb4, Znhit6, Snapc1, Igfbp4, Snap23, Parm1,
Ret, Fundc2, Ctnnd2, Jcad, Rnf182, Cdh6, Fgfr1op2, Chic1, Mycbp, Myrf, Olfml2a, Myo1c, Plekhs1, Rpa4, B3gnt5, Erich1, Rhou, Pmp22, Plekhm1, Tmem107, Ripk4, Tpd52l2, Sox1, Lhfpl3, Cbln4,
Cog3, Rasa1, Cspp1, Sh2d4b, Gtf3c3, Atrx, Fan1, Slc71a2, Fmr1, Sp6, Olfml1, Crim1, Rnf2, Wdr45b, St7l, Amotl1, Zc4h2, Ei24, Pnpla8, Zranb1, R3hdm1, Phldb2, Ccn3, Mturn, Rhoh,
Sema3f, Eif5, Cfap57, C15ORF61, Rnf41, Wdtc1, Amd1, Hapln1, Rims1, Dnm3, Nr2e1, Stim2, Zfp14, Gpr137c, Lrrc19, Rrp15, Frem2, Gigyf2, Tnfaip3, Fam171b, Erich3, Sorbs1, Bpnt2, Ets2, Tbc1d24,
Cys1, Rasgrp1, C22ORF46, Slc9a4, Ppp6c, Trim36, Parpbp, Arhgef7, Setd7, Rab37, Tmem71, Rybp, Ubqln1, Ano6, Tacc1, Atp6v1g1, Zfp746, Rsad1, Atxn7, Pet117, Cog6, Slc7a11, Atxn3, Synrg, Iqsec1,
Tmem129, Gpm6b, Sc5d, Snx31, Pyroxd1, Kdm1b, Hs6st3, Limk2, Gab2, Rab14, Cog1, Tlk2, Slc35f1, Plcg1, Dio2, Tpd52, Chm, Akain1, Ube2d2a, Cep85l, Pum1, Syndig1l, Cylc2, C6ORF222, Adamts17,
Rgs9bp, Gid8, St8sia4, Specc1l, Mrps26, Rab3b, Mapk1, Fgf1, Taok1, Gdnf, Pnkd, Cdh2, Lemd3, Elovl2, Marf1, Ube2e1, Ankrd6, Stk10, Tusc3, Rbm33, Cdc42, Fmnl2, Nebl, Peak1, Ldlrad3,
Trim66, Clec4f, Cep170, Crebbp, Far1, Or10w1, Adgrb1, Kcnj12, Pcdh19, Crbn, Acsl6, Tsc1, Zc3h12c, Galnt12, Cenpp, RPL36A-HNRNPH2, Gjb6, Ankrd52, Celsr1, Pitpna, Pcgf2, Ppara, Apob, Scara3, Tnfrsf19,
Mib1, C11ORF87, Kcnn3, Muc13, Purb, Map2, Gria3, Nfya, Med22, Plag1, Rgs12, Api5, Dgke, Mecp2, Cmip, Hus1, Atxn1l, Pik3ap1, Ccbe1, Myzap, Zkscan8, Calb1, Chrna2, Arhgef12, Nfam1,
Mical3, Dgki, Ppp3r2, Plaa, Dync1h1, Afg3l2, Vhl, Elk4, Ccp110, Fpr1, Fbxo38, Hycc2, Zyg11b, Il1rap, Entr1, Hoxc11, Cacng4, Mex3c, Rap2b, Add2, Fhip1a, Fxn, Otud7b, Patz1, Ensa,
IL26, ZNF831, Nkx2-1, Kcns1, Marcks, Mtif3, Kcna7, Mfsd6, Rpgrip1l, Kcnip2, Adat2, Sestd1, Anp32e, Tgfbr2, C16ORF82, Nkain1, Apba1, Arhgap29, Zhx1, Bcl7a, CST9L, Otub2, Shprh, Insr, Sephs1,
Hes7, Smarcd1, Slit1, Arsb, Fbxw11, Chordc1, Vgll2, Eny2, Alcam, Slc35g1, Cxcl12, Tmem237, Tango2, Pgap1, Mars2, Mapk14, C2ORF68, Afap1, Taf2, Gpr12, Kctd16, Rbm18, Qser1, Prkacb, Cd244a,
Usp9x, Irs1, Suco, Fbxl14, Grsf1, Scoc, Mcm6, Tnrc6a, Rpf1, Mrpl35, Txndc9, Kank4, Camk1d, Foxj3, Prr5, Cep41, Frmd4b, Dcp2, Ccny, Sez6l2, Tlr7, Adam18, Sstr2, Lin7c, Slc24a4,
Ccn4, Zfp532, Samtor, Wwc2, Galr1, Zbtb40, Arv1, Hspa12a, D130043K22Rik, Tshz2, Nkx2-5, Parp8, Ppp5c, Trmt1l, Tet2, Msantd4, Ints6, Lbr, Frmpd4, Fgd4, Ptar1, Dsc2, Thap1, Tmem63a, Zhx3,
Polr3g, Zeb1, Zfp740, Tmx3, Sypl1, Zdhhc21, H2aj, Il12a, Cenpo, Ptgs1, Dmp1, Esrrg, Taldo1, Ddx3y, Ccnyl1, Six3, Tab2, Chst7, Tjp1, Cx3cl1, Stx3, Nek2, Eea1, Depdc1a, Fgf23,
Ppm1f, Socs5, Arhgap5, Tspan12, Wasf2, Cckbr, Fnbp1l, ZNF248, Pdp1, Rtp1, Nek3, Txnip, Hook1, Tspan3, Mapk6, Ndrg1, Cnot6, Kcnip3, Entrep2, Glg1, Kcnq3, Pdha1, Itga4, Cdon, Znrf1,
Tent5a, Pakap, Ctso, Lcorl, Col6a5, Pcgf5, Glyctk, Dlat, Lmo7, Nfib, Txndc16, C1ORF115, Rtkn2, Zkscan2, Sema5b, Sox12, Tspan11, Gria4, Arhgef6, Svip, Eml5, Fyttd1, Gpr173, Ttc4, Tent5c,
Secisbp2l, Tfdp2, Tbc1d15, Eepd1, Ctbp2, Egr2, Ccdc117, Hectd2, Nxph1, Snph, Gucd1, Eif3j1, Polr3b, Amfr, Nsd2, Tll1, Paip2b, Ikzf2, Gpat4, Socs4, Them4, Srek1ip1, Asb14, Exoc5, Ptprn2,
Cst9, Tbl1xr1, Rps6ka3, Slc25a4, Rgs5, Alx4, Hs2st1, Ccnb1, Foxi2, Dhx33, Lpcat1, Mcam, Gucy2d, Arl6ip1, Parva, C1ORF21, Hnmt, Rbfox2, Nrcam, Gpbp1, Plagl2, Ak2, Pfkfb2, Samd5, Cmtm4,
Sh2d4a, Niban2, Larp6, Slc35b4, Sema5a, Vgll3, Slc6a7, Pip4p1, KIAA0408, Slc10a4, Rnf141, C6ORF118, Zmym2, Id1, Cept1, Grin2c, Mbd4, Grip1, Acvr1, Nyx, Ptprb, Trdmt1, Myo16, Ubxn10, Dnal1,
Polr2d, Disp2, Ccdc50, Jph2, Adgrf2, Ap1g1, Atp2a3, Nusap1, Tpbg, Ipo9, Jak2, Top2a, Rere, Gmfb, Yipf5, Gramd2a, Camk2a, C1ql3, Usp47, Slc26a7, Foxk2, Erbin, Klhl13, Rilpl1, Ivd,
Mto1, Nmd3, Phc3, Ntrk2, Adamts9, Prkg2, Atxn1, CXORF38, Esam, Kcna6, Lman2l, Alg10, Rnf40, Sik1, Myot, Pcsk1, Cib3, Fxr1, Il17rd, Dnajc6, Porcn, Gramd4, C2cd4a, C10ORF105, Diras2,
Trak1, Ube3c, Dennd1b, Bach2, C5ORF64, Rnf150, Reln, Prkab2, Adrb3, Gramd1c, Ddx3x, Hbegf, Lnpk, Gem, Klf12, Ptprz1, ZNF398, Itih5, Abcf2, Igdcc3, Zfand5, C5ORF63, Trps1, Cnot4, Nrg3,
Ttbk2, St8sia1, Als2, Tbc1d2b, Hpse, Desi2, Creb3l2, Cpt1a, Sox11, Rps6kb1, Apool, Nudt18, Rnf122, Klk9, Naif1, Cav1, Dnajc10, Usp15, Slc8a3, Gabrg1, Stx7, Cfl2, Ikbip, Adarb2, Gm14569,
Pals1, Stam2, Hdx, Slc6a6, Msmo1, Zc3h7a, Fam167a, Tcf12, Cdh9, Abcd1, Rbm41, Wwtr1, Col25a1, Wipi2, Vangl1, Pdgfc, Appl1, Prkaa2, Scai, Angel2, Dclre1b, Sptssa, Tyw2, Fzd1, Ankrd46,
Naa15, Ptpdc1, Fbxo27, Osgin2, Sv2b, Gdap1, Cdc42ep3, Pten, Atl2, Tmem47, CES3, P2rx2, Vps39, Gys2, Micu3, Rb1, Plin5, Shisa6, Man2a2, Btn1a1, Cd36, Vcf1, Mcu, Glrx5, Gosr2,
Arl5b, Snx1, Smad5, Lrrc20, Stat3, Gucy1a1, Fam3a, C1ORF226, Stx2, Cmpk2, Psd3, Crebzf, Jun, Usp24, Lyst, Zfp704, Zbtb39, Galnt4, St6gal1, Tmcc1, Ct55, Chd6, Slc35h1, Tmem248, Mesd,
Pdhx, Fcgr4, Tnfsf15, Lonp2, Morn4, Acbd3, Hes5, Shq1, Cep350, Aldh7a1, Zbtb44, Fgf9, Nr2f2, Cd80, Hnrnpr, Lrch1, Phox2b, Rmnd5a, Gpr52, Ldb3, Chchd6, Rragd, Uba5, Prr12, Atp6v1c1,
Tsfm, Zc3h11a, Ly75, Slc34a2, Tbx5, Pds5b, Slc1a4, Prdx2, Rnase11, Pcsk5, Dscaml1, Ntrk3, Prickle2, Ralgps2, Frmd8, Mylk4, Slc5a1, Mtus2, Ccdc152, Tapbpl, Gga1, Rpe65, Homer2, Pole3, Stambp,
Pcdh11x, Utp15, Aass, Tia1, Rab21, Slc35d3, Edem3, Kcnab1, Rft1, Rhobtb3, Fads1, Cdip1, Sar1b, Trappc6b, Pdss2, Cd200, Klhl28, Acadsb, Slc30a8, Gria2, Eif2ak1, Ppil6, Nsun6, Morc1, Tiprl,
Pard3, Pthlh, Zc2hc1a, Mtch1, Epb41l4b, Otud6b, Drd2, Gpr26, Actn1, Upb1, Cd93, Esrp2, Opcml, Sh3bp2, Maf, Hic2, Mtmr3, Fkbp9, Kcnj10, Cptp, Txk, Wdr26, Fermt2, Apold1, Ubxn2b,
Gfra1, Plekhg4, Usp5, Or5m3, FAM72D, Ppm1e, Actr1b, Il2rb, Sfrp1, Pikfyve, CLEC18B, Thap3, PCDH11Y, Dusp3, Wdr33, Clic4, Vbp1, Eda, Ppm1h, ISY1-RAB43, Nup98, Rnf186, Eaf1, KIAA0040, Tenm1,
Ece1, Kdm5a, Asph, Brcc3, Epha3, Lpp, Pex11g, Gmnc, Cttnbp2nl, Dars1, Sash3, Cdk5r1, ZNF780B, Rspo4, Trim37, Kras, Oard1, Nts, Ptprf, Runx1t1, Zfp106, Smg7, Ubn2, Sh3tc2, Fmn1,
Sema3a, Fam89b, Fam184a, Slc4a4, Tafa1, Efnb3, Rab22a, Styx, Dlk2, Bean1, Lrp4, Ttc14, Bcl2, Fam72a, Nus1, Ugt2a2, Wdr35, Ngfr, Pak1, Eif4e3, Scarb2, Tmem106b, Mecom, Fhip2b, Tafa5,
Rasl10b, Cox18, Oxct1, CLEC18C, Ncam1, Clvs1, Trat1, Sec14l4, Dnajb14, DGCR6L, Asb1, Qrich1, Reps2, Spast, Phtf2, Mblac1, Wbp2nl, Rnf111, Pex13, Otulin, Fcrla, Fcrl1, Mllt11, Nup210, Bivm, Sox6,
C17ORF100, Synpo2, Mvb12b, Atp2b4, Rab31, Lgr6, Zbtb41, Fbxl3, Slc38a1, Slc2a13, Wsb1, Ppcs, Dtx4, Polr2m, Ric3, Tmtc1, Tkfc, Prpf38a, Eif1ax, Pdlim2, Lrrk2, ZNF362, Ptprt, Leprot, Thbs2,
Ccdc149, Gimap6, Dock3, Cdk14, Slc7a2, Tob2, Zbed4, Myl12b, Trim65, Il19, Noct, Slc25a24, Atp10a, Ndp, Chd9, Cyld, Zfp507, Axdnd1, Tardbp, Robo2, Adamts6, Otud3, Rpusd3, Mpp7, Synj2bp,
Thsd7a, Gpr156, Fem1c, Asap1, Sqstm1, B3galt2, Nhlh1, C2cd2, Tmem164, Rnf13, Csrnp1, Rffl, C8ORF82, Stum, Med15, Brd4, Simc1, Mms22l, Cripto, C1galt1, Sel1l3, Celf2, Acsl3, Mllt1, Shox2,
Dok6, Ttc13, Hhat, Gpcpd1, Med13l, Ablim1, Onecut2, Usp46, Dis3, Uhrf1, Tgoln2, Scyl2, Tollip, Yipf6, Nmur1, Atp8b2, Tead1, En1, Errfi1, Mnt, Ogn, Coro2b, Unc5c, Dcun1d5, Bhlhb9,
Seh1l, Vit, Grin2a
